Complement Activation in Macular Degeneration
Homo sapiens, Enrichr library Elsevier Pathway Collection

Set type: genes taking part in a curated pathway
Resource: http://www.transgene.ru/disease-pathways/

Genes (29):
- CFD (complement factor D)
- CD46 (CD46 molecule)
- C9 (complement C9)
- CFP (complement factor properdin)
- MBL2 (mannose binding lectin 2)
- C4B (complement C4B (Chido/Rodgers blood group))
- CRP (C-reactive protein)
- C5 (complement C5)
- VTN (vitronectin)
- C6 (complement C6)
- C5AR1 (complement C5a receptor 1)
- CLU (clusterin)
- CFHR1 (complement factor H related 1)
- CFI (complement factor I)
- C1S (complement C1s)
- C2 (complement C2)
- HTRA1 (HtrA serine peptidase 1)
- MASP2 (MBL associated serine protease 2)
- CFHR3 (complement factor H related 3)
- C1R (complement C1r)
- CD55 (CD55 molecule (Cromer blood group))
- C8A (complement C8 alpha chain)
- C3 (complement C3)
- C7 (complement C7)
- MASP1 (MBL associated serine protease 1)
- CFB (complement factor B)
- CFH (complement factor H)
- TIMP3 (TIMP metallopeptidase inhibitor 3)
- CR1 (complement C3b/C4b receptor 1 (Knops blood group))
